Organism: Homo sapiens
Source: Enrichr library lncHUB lncRNA Co-Expression
Set type: genes whose expression correlates most with the named gene across public RNA-seq samples
Resource: https://amp.pharm.mssm.edu/lnchub/

Genes (100):
- ACCSL (1-aminocyclopropane-1-carboxylate synthase homolog (inactive) like)
- AKAIN1 (A-kinase anchor inhibitor 1)
- ALX1 (ALX homeobox 1)
- AMPD2 (adenosine monophosphate deaminase 2)
- ARMCX1 (armadillo repeat containing X-linked 1)
- ATP2B3 (ATPase plasma membrane Ca2+ transporting 3)
- ATP6V0A1 (ATPase H+ transporting V0 subunit a1)
- ATP6V1B2 (ATPase H+ transporting V1 subunit B2)
- BEGAIN (brain enriched guanylate kinase associated)
- BSCL2 (BSCL2 lipid droplet biogenesis associated, seipin)
- CA14 (carbonic anhydrase 14)
- CABLES1 (Cdk5 and Abl enzyme substrate 1)
- CCDC140 (CCDC140 long non-coding RNA)
- CDK5R2 (cyclin dependent kinase 5 regulatory subunit 2)
- CHGA (chromogranin A)
- CHGB (chromogranin B)
- CHRNA3 (cholinergic receptor nicotinic alpha 3 subunit)
- CHRNB4 (cholinergic receptor nicotinic beta 4 subunit)
- CLCN7 (Cl-/H+ antiporter 7)
- CNNM1 (cyclin and CBS domain divalent metal cation transport mediator 1)
- CPLX2 (complexin 2)
- CYB561 (cytochrome b561)
- CYGB (cytoglobin)
- CYP11A1 (cytochrome P450 family 11 subfamily A member 1)
- DBH (dopamine beta-hydroxylase)
- DDC (dopa decarboxylase)
- DDX24 (DEAD-box helicase 24)
- DGKK (diacylglycerol kinase kappa)
- DLK1 (delta like non-canonical Notch ligand 1)
- DRD2 (dopamine receptor D2)
- DYNC1I1 (dynein cytoplasmic 1 intermediate chain 1)
- FAM163A (family with sequence similarity 163 member A)
- FAM222A (family with sequence similarity 222 member A)
- FAM53B (family with sequence similarity 53 member B)
- GAPDHS (glyceraldehyde-3-phosphate dehydrogenase, spermatogenic)
- GCH1 (GTP cyclohydrolase 1)
- GPR143 (G protein-coupled receptor 143)
- GPRASP2 (G protein-coupled receptor associated sorting protein 2)
- GSTA3 (glutathione S-transferase alpha 3)
- HACL2 (2-hydroxyacyl-CoA lyase 2)
- HAND2 (heart and neural crest derivatives expressed 2)
- HNRNPUL2-BSCL2 (HNRNPUL2-BSCL2 readthrough (NMD candidate))
- HSPB2 (heat shock protein family B (small) member 2)
- JAZF1 (JAZF zinc finger 1)
- KIF26A (kinesin family member 26A)
- KLHDC8B (kelch domain containing 8B)
- L1CAM (L1 cell adhesion molecule)
- LRRN4CL (LRRN4 C-terminal like)
- MAP2K5 (mitogen-activated protein kinase kinase 5)
- MAP3K15 (mitogen-activated protein kinase kinase kinase 15)
- MCOLN1 (mucolipin TRP cation channel 1)
- MLANA (melan-A)
- NKAPL (NFKB activating protein like)
- NSG1 (neuronal vesicle trafficking associated 1)
- OCA2 (OCA2 melanosomal transmembrane protein)
- OSTM1 (osteoclastogenesis associated transmembrane protein 1)
- P2RX6 (purinergic receptor P2X 6)
- PAX3 (paired box 3)
- PHOX2A (paired like homeobox 2A)
- PHOX2B (paired like homeobox 2B)
- PIP4P2 (phosphatidylinositol-4,5-bisphosphate 4-phosphatase 2)
- PLBD2 (phospholipase B domain containing 2)
- PLCXD3 (phosphatidylinositol specific phospholipase C X domain containing 3)
- PLXNC1 (plexin C1)
- PNMA3 (PNMA family member 3)
- PNMA6A (PNMA family member 6A)
- PPT2 (palmitoyl-protein thioesterase 2)
- PRCD (photoreceptor disc component)
- PRKACA (protein kinase cAMP-activated catalytic subunit alpha)
- RAB38 (RAB38, member RAS oncogene family)
- RAB3C (RAB3C, member RAS oncogene family)
- RADIL (Rap associating with DIL domain)
- RENBP (renin binding protein)
- RIMBP2 (RIMS binding protein 2)
- SCARB1 (scavenger receptor class B member 1)
- SCG2 (secretogranin II)
- SEZ6L2 (seizure related 6 homolog like 2)
- SHF (Src homology 2 domain containing F)
- SLC6A17 (solute carrier family 6 member 17)
- SLC6A2 (solute carrier family 6 member 2)
- SRRM3 (serine/arginine repetitive matrix 3)
- ST3GAL4 (ST3 beta-galactoside alpha-2,3-sialyltransferase 4)
- SYP (synaptophysin)
- SYT4 (synaptotagmin 4)
- TBC1D16 (TBC1 domain family member 16)
- TBX20 (T-box transcription factor 20)
- TH (tyrosine hydroxylase)
- TMEM179 (transmembrane protein 179)
- TMEM200C (transmembrane protein 200C)
- TMOD1 (tropomodulin 1)
- TPBGL (trophoblast glycoprotein like)
- TSPAN10 (tetraspanin 10)
- TSTD2 (thiosulfate sulfurtransferase like domain containing 2)
- TTC8 (tetratricopeptide repeat domain 8)
- USP51 (ubiquitin specific peptidase 51)
- VAT1 (vesicle amine transport 1)
- VWA5B2 (von Willebrand factor A domain containing 5B2)
- WHRN (whirlin)
- ZFYVE27 (zinc finger FYVE-type containing 27)
- ZNF275 (zinc finger protein 275)

Set: LINC02691
